# hsa-miR-516a-5p

Organism: Homo sapiens
Source: ENCORI (starBase), predicted sites supported by Argonaute CLIP-seq

Targets (179):
GPX1, EIF5, RREB1, YIPF5, DFFA, CALR, SMPD1, RFWD3, CPLX2, BRD3, EMP1, LDOC1, PPARA, BPNT2, MEX3A, USP14, AMMECR1L, SUPT4H1, TEAD1, RALGAPB, MTA2, KANK1, TBC1D14, SART3, ITPRIPL2,
PVR, GSTCD, TENT5C, PRTG, CLCN5, SEH1L, EDNRB, ZCCHC14, KLF5, ELAVL1, TLNRD1, SACS, SLC31A1, SLC30A10, FAM13A, REV3L, BTD, FBRSL1, RFLNB, NSRP1, NRN1, ZNF655, WDR48, FYN, H2AZ2,
PKM, VPS36, CBX2, ARHGAP12, RERE, RBPMS2, DENR, VEGFA, PPP2R2C, USP36, AP5S1, MAPK14, TMSB10, ZNF766, CCDC117, CIT, MYO1C, CCND1, LDLR, CLTC, STX17, PEG10, NNAT, DCTN1, SSR3,
VMA21, SLC35E1, UBFD1, SMURF1, LRRC1, CRTAP, CNBP, PLCL1, ZNF70, ATG16L1, FAM220A, MAP3K9, LUC7L3, TSN, PGAP3, ARHGAP21, PUM2, VCL, ZMIZ1, RC3H2, MAP3K13, MED22, GNL3L, CD59, EXOSC6,
VPS18, PKN2, EDA, BNIP3L, ADH5, IGFBP3, MBTPS1, TCF3, PPP1R12C, ELOVL5, ALCAM, DCBLD2, TRAF6, SDE2, COL5A2, TPM4, KIF3A, CMPK1, DENND6A, RGS5, PANK3, GOLGA3, RHOU, CTDSPL, CREBBP,
SLC2A1, BEND4, TET3, YWHAG, VAMP7, PRLR, MAPK1IP1L, COX15, CDR2, CMTM6, SLC16A3, ZBTB8A, ZNF620, EEIG1, NEK6, PLIN3, PDLIM5, FAM20B, PALM2AKAP2, SPRED2, PRXL2A, CYP20A1, ZNF430, YME1L1, HMGN4,
ZNF678, MAP1B, AC004687.2, DNAAF9, COL6A1, SCAF11, GNAS, ORMDL3, COPA, RAB3B, AGRN, GMFB, ZNRF3, CLCN6, CCAR1, PNKD, ATP8B1, UBC, HABP4, HES2, CD55, PLS3, TULP4, ARF1, DUSP1,
CRK, INSIG1, CD81, SPTY2D1
